Positive Regulation of Mitotic Sister Chromatid Separation (GO:1901970)
Homo sapiens, Enrichr library GO Biological Process 2026

Set type: genes annotated to a Gene Ontology biological process
Resource: http://www.geneontology.org/

Genes (17):
RB1, BIRC5, CDC16, ANAPC5, AURKB, DLGAP5, UBE2C, CDC20, ESPL1, PLK1, CDCA8, ANAPC11, NSMCE2, ANAPC7, CUL3, INCENP, CDC23
